DPH1 (Homo sapiens): relations recorded in MSigDB transcription factor motif sets

DPH1 has its expression controlled by CUX1; FOXO4; JUN; LHX3; NFE2; REPIN1; RUNX2; SP1; TFAP4; VSX1.